Structure: GABAergic neuron
Species: Caenorhabditis briggsae
Database: WormBase anatomy annotations
Description: neuron that uses GABA as a vesicular neurotransmitter.
Identifier: WBbt:0005190
Parent terms: is a neuron

Genes expressed here (1):
- Cbr-unc-47 (Protein CBR-UNC-47): WBPaper00041608
